Cell type: Mature oligodendrocyte, Hippocampus
Species: Mus musculus
Database: CellMarker 2.0
Papers: Loss of PYCR2 Causes Neurodegeneration by Increasing Cerebral Glycine Levels via SHMT2. Neuron 2020 (PMID 32330411)
Tissue: Hippocampus
Condition: normal

Marker genes (2):
- Cnp (2',3'-cyclic nucleotide 3' phosphodiesterase): reported as CNPase; review (PMID 32330411)
- Prg2 (proteoglycan 2, bone marrow): reported as MBP; review (PMID 32330411)
